tendon
Danio rerio, Alliance of Genome Resources curated wild-type expression

Dense regular connective tissue that connects muscle to bone.

Identifier: ZFA:0005647
Parent terms: is a portion of connective tissue
Aspect: zebrafish anatomy

Genes expressed here (4):
- col1a1a (collagen, type I, alpha 1a): (Larval:Day 4, RNA in situ) PMID:26876635
- comp (cartilage oligomeric matrix protein): (Larval:Day 4, immunohistochemistry) PMID:36452329
- col1a2 (collagen, type I, alpha 2): (Larval:Day 4, RNA in situ) PMID:26876635
- col1a1b (collagen, type I, alpha 1b): (Larval:Day 4, RNA in situ) PMID:26876635
